Foxq1
Mus musculus, miEAA, miRTarBase mature

microRNAs (9):
- mmu-miR-96-5p
- mmu-miR-129-5p
- mmu-miR-466f-3p
- mmu-miR-539-3p
- mmu-miR-669f-3p
- mmu-miR-128-3p
- mmu-miR-182-5p
- mmu-miR-381-3p
- mmu-miR-467f
